# Raynaud-Claes syndrome

Organism: Homo sapiens
Source: Rat Genome Database disease ontology annotations
Evidence codes: IAGP association of genotype and phenotype

A syndromic X-linked intellectual disability characterized by borderline to severe intellectual disability, impaired language development, and variable additional features including; behavioral problems, psychiatric disorders, seizures, progressive ataxia, brain abnormalities, and facial dysmorphisms that has material basis in heterozygous or hemizygous mutation in the CLCN4 gene on chromosome Xp22.2.

Genes annotated directly (1):
- CLCN4 (Cl-/H+ antiporter 4): IAGP from ClinVar; IAGP from OMIM; IAGP from ClinVar PMID:19377476; 4 more

Identifier: DOID:0112060
Synonyms: CLCN4-RELATED CONDITION; CLCN4-RELATED DISORDER; CLCN4-RELATED X-LINKED INTELLECTUAL DISABILITY SYNDROME; INTELLECTUAL DISABILITY, X-LINKED 49; mental retardation, X-linked 15; mental retardation, X-linked 49
Parent terms: is a syndromic X-linked intellectual disability; is a X-linked dominant disease
